PABPN1
Homo sapiens, Harmonizome dataset Pathway Commons Protein-Protein Interactions

poly(A) binding protein, nuclear 1. This gene encodes an abundant nuclear protein that binds with high affinity to nascent poly(A) tails. The protein is required for progressive and efficient polymerization of poly(A) tails at the 3' ends of eukaryotic transcripts and controls the size of the poly(A) tail to about 250 nt. At steady-state, this protein is localized in the nucleus whereas a different poly(A) binding protein is localized in the cytoplasm. This gene contains a GCG trinucleotide repeat at the 5' end of the coding region, and expansion of this repeat from the normal 6 copies to 8-13 copies leads to autosomal dominant oculopharyngeal muscular dystrophy (OPMD) disease. Related pseudogenes have been identified on chromosomes 19 and X. Read-through transcription also exists between this gene and the neighboring upstream BCL2-like 2 (BCL2L2) gene. [provided by RefSeq, Dec 2010] (NCBI Entrez Gene Database, 8106)

Link: http://www.ncbi.nlm.nih.gov/gene/8106
Set type: interacting protein
Association: protein-protein associations from low-throughput or high-throughput protein-protein interaction data
Measurement: association by data aggregation

Genes (1584):
DDX18, ADD3, POLG2, SPATS2L, CAPRIN1, DHX16, TSR1, XPO6, LARS1, EEF1A1P5, ATR, CAVIN1, BCKDHA, PUM3, UNC45A, RBBP7, POLD2, EEF1E1, NOB1, LMNA, BUB3, KYAT3, GABARAPL1, RPL30, RPL6,
MDN1, RBM26, CCDC124, CSTF1, SNRNP40, MAGT1, TXN, ESF1, DHX30, HSPA4L, NMT1, POLE, RARS1, ZNF787, SUGT1, MTFMT, POLRMT, RPL31, MLH1, MRPL9, PCF11, NUDT1, ATP5F1A, HNRNPUL2, TSR2,
GEMIN5, DOK7, PAPOLA, EML4, ACTG1, HADHA, LIMS1, SNU13, ACOT9, FHOD1, MAP1B, HMGB1, NUFIP2, NME4, NME1, HNRNPR, TLE3, DDX55, NCOA7, ATP5PO, CHD4, PLEC, PARP1, KDM1A, PKN2,
BTAF1, MGMT, AKAP8, CHD7, ERI1, RBMXL2, MED4, LAD1, UBAP2L, H3-3A, RNMT, ENO2, EIF2S1, INTS1, DTYMK, USP48, ASF1A, EPB41, RPL36A, CCNT1, DIAPH1, MRPL16, PNPLA6, YTHDC2, NOLC1,
DYNC1H1, H2BC12, PKLR, RPSA, CHEK1, MRPL18, MRPS18C, COPS3, DDB1, CBR3, LYZ, POP1, EIF3M, H2BC21, CAD, SNRNP27, YTHDF2, RPA2, H2AC25, DHX9, HNRNPU, RBM34, PPP1CA, TAF12, SMC3,
ACAT1, DDX3Y, FLCN, KTI12, RPL28, WDR62, MORF4L1, SEPTIN2, MTA2, ATP5PD, VDAC2, H1-10, KPNA2, SRRT, KRT78, HPSE, KRT17, DCD, TCP1, H1-5, H2AC20, TWF1, H2BC9, CCDC86, HSPD1,
TUBGCP2, RPS7, NACC1, CCNB1, PPP2R1B, MTDH, CSNK2B, PABPC1, SEC23A, HDAC1, WDCP, PGK1, KRT1, ACTR1A, TIA1, THUMPD1, MARK2, PUS1, RPS11, KRT71, TAGLN2, PICALM, GATAD2A, ARF5, FLNA,
SNRPE, SNRNP200, DNAJA1, NOP2, EPB41L2, INTS3, MYO15B, MRPS7, KRT13, DHRS2, SRSF10, MRPS26, CCT3, PUS7, SERBP1, PHF3, RPP38, RAD18, EEF1D, FTO, NEDD4, HNRNPL, CCT7, CKAP4, DHX8,
KBTBD6, HARS2, RAB39A, MAP2K7, EXOSC4, YARS2, SRPRB, TFG, PSMA6, EPPK1, SEC31B, CLPB, DDX23, ARG1, RPL19, DDX39A, ATP5F1D, STBD1, PFKP, LGALS7B, LRRC59, PPIG, RPS3A, POLR3A, RPS18,
PEBP1, PSMC3, CRYBG1, H2BC15, NXF1, CCT4, AHSA1, SYNCRIP, CSNK1A1, RPS6KA4, RPLP0, MRE11, MSH6, NBPF8, BRD8, PGD, HSP90AA2P, H1-2, ARRB1, PRDX2, NOC4L, QKI, NOC3L, PRMT5, PTRH2,
STRAP, CHCHD1, PUS7L, HLTF, GNA14, MYOD1, RBBP5, CMYA5, EIF3K, CCT2, EIF5A, AAK1, EHD1, SMARCC1, CYP4Z2P, ARID3B, CNOT1, RPA1, TSLIG2, RAVER1, RPL12, PABPC4, MLKL, SGPL1, CDSN,
PDIA6, POGZ, PEG10, TFPI, BUD23, VRK1, DCTN2, RPS15A, NCOR1, FLNB, DDX21, APBB1IP, PTCD3, PRPF39, SRP68, IGHM, TTBK2, MAZ, DECR1, RSL1D1, CSTA, CDC27, CTPS1, DDX47, SLC27A2,
HNRNPC, NR2F6, TAB1, UFL1, SSRP1, UNC80, H2BC26, DHX36, MCM4, BMS1, H4C6, RANBP6, TUBB1, FN1, CKAP5, LGSN, KRT6A, LUC7L, ALKBH5, HSD17B10, DIS3L2, ATXN2L, CDK9, CYLD, UBE2Q1,
GYS1, PELP1, ACTBL2, RPL32, SEPTIN7, USP7, H2BC5, TNRC6B, PLRG1, FUBP3, TMEM160, PGAM2, SEC24B, ATG4B, LSG1, RPLP1, SREK1, NAP1L1, PRMT1, DSP, NAP1L4, ANXA1, H2AC19, PDCD6IP, CDK4,
POLR2D, NIPSNAP1, HSPH1, HNRNPA0, HYOU1, RBM4, PSMC5, DUS3L, KHSRP, SHOC2, KRT4, SNW1, HMGA2, H2BC3, MRPS18B, MICU1, HNRNPF, DEPDC7, DCTN1, PAIP2, MYBBP1A, HRNR, CENPV, BUB1B, PRKDC,
EMG1, TAB3, CCDC180, PRRC2A, LSM3, PIK3CB, THAP11, EPDR1, ERH, NUP214, ATRX, SRP9, NELFA, LGMN, SHROOM3, PRPH, PACS1, CPNE3, KRT75, HSPA8, WDR11, ESYT2, HDAC2, MARCKSL1, GVINP1,
KIFBP, ILF2, CDK3, USP10, RPS21, MSH2, MDM2, EIF3A, TECR, MRPS2, RPS16, CHD3, RING1, SNUPN, HSD17B8, ATF2, RBM12, EBNA1BP2, POLR2H, ORC2, CSK, FEN1, RAD50, CLIC1, SLC1A3,
ANAPC1, ATM, IL7R, H1-4, LRPPRC, RPL26L1, TMED10, GCN1, ANLN, PCBP2, ALKBH2, HNRNPDL, KIF2C, H2BC11, PKM, PRPF3, PIK3R3, PAXIP1, FARP1, POLR3B, EXOSC9, RXRB, PIP, HNF4A, UPF1,
KIF2A, HSPA5, EXOC7, GULP1, LETM2, HSCB, CPSF6, KRT35, PSMC2, SRRM2, TRIM25, SLC25A6, ADAR, SHMT2, ZFR, S100A10, MRPS17, ATP5PB, U2AF1, DCXR, FOXK1, HARS1, ILF3, TMC1, ARF1,
DOK1, RCN2, RBM10, F7, RPL26, SYNE1, LARP4, BPIFC, HTATSF1, RPL27A, PHB2, RTRAF, IPO9, NSUN5, EED, LARP4B, BABAM1, ECH1, PKP3, RBM45, PRKAG1, SNRNP70, KMT2D, RPL22, MSI2,
TUBA1A, IGF2BP3, EEF1B2, KRT33B, NFIC, ARAP1, RPL23A, KRT80, FTSJ3, SNRPA, CUL1, KIF27, FUBP1, ANK2, HSPE1, DHX37, TARDBP, SF3B1, YBX1, RPL13, DSC2, NCAPH, NAT10, NUF2, RBM14,
DDRGK1, NEK9, CNBP, DNAJC13, EWSR1, EIF4A3, RFC4, TPM3, MRPS11, DLAT, CHERP, EHD4, CSE1L, SERPINB4, RDX, SEC23B, DDX41, TAF9, CDK2AP1, DYNC1LI2, KRT6C, SRSF1, ZCCHC3, CHD8, TOE1,
PARVB, LSM2, S100A16, IGF2BP1, LRRC47, PKP1, QARS, A1CF, GPC6, CLTCL1, FAU, KRT2, KRT6B, RB1, RAB33B, RPS6, TSLIG3C, CPSF1, EXOSC7, COLGALT1, DSG1, MPP2, UCHL5, EIF3C, GNL3,
LGALS3BP, SAMHD1, RPL13A, ASPH, EIF5A2, HIP1R, DDX1, HSP90AA1, LYAR, SMU1, PHGDH, SMURF2, GTF3C5, PPIL4, ZCCHC8, DECR2, HNRNPK, THOC2, BCLAF1, RPS10, H1-1, HSPA12A, RECQL, POLR2B, MPO,
H2AC4, TSLIG3B, PSMB1, DHCR24, VTN, RBM3, RPL18, EIF3F, ZC3HAV1, EPB41L5, WAPL, NIF3L1, SF3B3, PBRM1, RPS8, POP5, SLIRP, QPCT, MORF4L2, EIF3B, TUT4, TRMT112, NSF, CTSA, APTX,
MRPS28, H1-0, SRSF2, HNRNPM, HNRNPA1, ROCK2, PNKP, FLOT2, EIF3L, POLD3, EIF3I, EEF1G, WDR6, TRA2B, TRMT6, DAB2, KIF4A, CPSF7, SLC25A5, PARP2, BRIX1, MPHOSPH10, ARCN1, ZFP91, SMN2,
RPL36, CUL2, PSMD13, NACA, USP39, YWHAB, SOX15, SRSF9, H2BC7, DDX5, TEX10, POLDIP3, POLR2C, HSPA4, SEH1L, DOCK1, PDCD6, BCAS2, NCAPG, TMEM109, SRSF11, LARP1, PCBP1, DDX42, HNRNPH1,
AHNAK, MARS1, MICU2, TRIP13, FNIP1, SNRPB, ZNF638, DNAJC9, DRG1, BCL2L2-PABPN1, GRPEL1, ELAVL1, SLC25A31, PSMC6, EZR, EIF3D, KRT76, MDH2, CAT, COPG1, RPS14, TF, MTREX, AQR, NUCLEOLIN,
COPS5, SRSF5, KRT24, TUBA4A, PPP2R1A, H2AC6, SCAF11, APOBEC3B, HEXIM2, SMCHD1, RFC2, CRYZ, DDX17, HNRNPLL, NOP53, SAFB2, DDX50, EPRS1, MRPL12, ATG7, RPL35A, SMARCA2, DDX54, GFAP, PAK1,
METTL1, SRP14, RTCB, TUBGCP3, DDX24, YWHAQ, YTHDF1, COPB1, AP2A1, SUPV3L1, IMP3, PFN1, PBXIP1, ISY1, NFATC2IP, KRT77, GTF3C4, RAMAC, CUL5, KRT8, TRMT61B, CLP1, SMARCB1, JUP, SNRPG,
RUVBL2, RPS2, MVP, TUBA3E, DAZAP1, THOC6, DDX19B, ORC3, MYH9, SF3A3, TRMT2A, RAB15, PRKCI, IRGQ, TENM3, RPL27, UTP3, CDC5L, NIPBL, EIF5B, TRA2A, WBP2, HNRNPD, EIF4G2, YTHDF3,
CUL3, MED1, BUD31, ACTL6A, DDX46, RANGAP1, YY1, DSG4, WDR5, CELF1, NOC2L, APOBEC3C, RO60, SFPQ, NISCH, TRIM29, UBE2M, NUP153, PDF, TBL1XR1, MRPS23, ACTB, COPG2, KRT14, NELFE,
ACOX1, UBA52, CSTB, TRIM56, RPS23, ESRP2, CDC42, HSP90B1, DARS1, ASCC3, INTS13, VIM, CHTOP, MRM1, EXOC2, MAGED2, IGKV1-5, FAR1, PUM2, EIF2AK2, THBS1, COL17A1, NEFH, PCID2, CTSD,
DIAPH3, CAVIN3, RPL35, TTK, SLC25A4, ARHGEF1, PRRC2C, METTL17, GTF3C3, PRPF6, RPL15, ARID3A, UBC, CDK1, DNAH1, LARP1B, PNN, DDB2, SLC25A3, RUVBL1, POF1B, FUS, TRMT61A, ZC2HC1A, SDHB,
LRWD1, G3BP1, RPL37, THRAP3, GAR1, H2BC12L, SERPINH1, ARHGEF2, FAM91A1, DHX38, RPS5, C19orf53, HNRNPUL1, EIF2S3, PPP2CA, MOGS, SMARCAL1, EEF1A1, RAE1, EEF2, PHB1, TNPO1, TOX4, TAOK1, EXOSC5,
GEMIN2, SDHA, HKDC1, GRWD1, WDR33, RBM22, NFKB1, CAPZA1, RPL7A, G3BP2, FASN, XRN2, COXFA4, VASP, SERPINB2, ACADM, TOP1, H2BC14, PRPF19, TFB2M, SNRPA1, RPS6KB2, CHLSN, RRP1, IRS4,
PSIP1, GABARAP, PRDX4, SEPSECS, TRIM45, AFG2A, KRT3, PRPF40A, ALYREF, ACTA2, PATL1, BAZ1A, HIRA, TSN, RAB7A, PYCR3, EXOSC1, LIN7C, PSMD3, PPP3CB, SNRPF, TJP2, PPP1CC, RRS1, ISG20L2,
ATG16L1, METTL13, LSM14B, TRAP1, MRPS14, FERMT1, KIF11, HSPA7, EXOSC3, H2BC1, CDC16, MPG, PLCD3, TGM3, ME2, PHF5A, NARS1, UHRF1, RPS4Y1, SEC24A, GEMIN4, NOP14, S100A11, APOB, RPS26,
ABCF1, PPP2R2B, BUB1, SART1, HDLBP, PPIA, PSPC1, AFG2B, LAMA5, MRPS15, CCT8, NSRP1, DKC1, H2AJ, BMI1, UTP14A, POP4, RRP12, RPL14, NUP88, RPP30, STAU1, HP1BP3, MRPS34, EIF3E,
EXOC3, YAE1, PCMT1, RNF2, TRIP12, CKB, RANBP2, GNL2, TMPO, CAMSAP3, CSDE1, NBR1, C18orf32, RIF1, NUSAP1, ZC3H4, CFAP410, P4HB, ALDH3A2, WIZ, LDHA, CDC73, NOP9, TUBB4B, MRPL11,
FYTTD1, SMARCC2, LUC7L2, PFKM, NELFCD, TARS2, RPL7, SNRPB2, MRPL15, AAMP, PLOD3, RIOK1, NONO, CCT5, PEG3, ENY2, PAK4, SSB, ASF1B, RBM39, PPP1R10, BZW1, SETX, U2SURP, NARS2,
H1-3, HNRNPH2, GSDME, NAA38, SF3B5, SEC24C, MCCC2, PYGL, HSPA6, PECR, SRP19, LSM7, NUDT16, CSTF2, CNP, COPB2, POLR2E, POLR3E, ALDH9A1, DOCK2, CCDC59, PATZ1, AP2B1, BZW2, RPS12,
PES1, SUZ12, PIK3R4, RPS4Y2, GTPBP10, PSMB2, EXOC5, DDOST, MTPN, PURA, AKAP1, NUP210, SYMPK, RPS19, NUDC, PARVA, SQSTM1, EXOC4, PSMD12, GTF2E2, PAIP1, ARID1A, NUDT21, UBA5, POLB,
NIPSNAP2, PSMD1, PRPF8, TJP1, FCF1, TBC1D2B, ETF1, PSMC1, RPL24, METTL16, COPS6, RPTN, CTTN, MOV10, PRMT3, GSTP1, PRDX1, POLR3D, H2AC12, PRPF38B, POLD1, LRRC40, SNRPD3, RPL18A, RPS29,
H2BC17, SMC4, MRPL41, PIK3R1, EIF4E, MRPS27, IQGAP1, PARP4, LSM1, ATAD3A, RPS13, HACD3, CPSF4, CDKN2AIP, PARN, EFTUD2, HPRT1, ETV6, MYL6, RPS9, FASTKD2, DPY30, NSMAF, EEF1A2, DLST,
HSPA1L, MRPS35, RCC1, GTPBP4, MCM5, YWHAE, ARF4, AIMP2, CALML5, RPS28, TRUB1, TUBG1, POLR3F, HSPB1, AGL, RASAL3, HSDL2, ZC3H11A, DDX3X, NR2C2, GART, KRT16, POLR1G, RBM15, SMARCA5,
HNRNPA2B1, PWP1, SERPINB13, DYNC1LI1, GPKOW, KARS1, PTBP1, KEAP1, NUP155, PRPF31, ALDOC, RPUSD2, FLG2, TSLIG3A, DDX19A, EXOC1, AGO1, NOP16, ANKFY1, DDX39B, GTF2E1, TFAM, KRT31, PIK3R2, SUPT16H,
UTP23, AMPD1, OXSR1, H2AC14, DMAP1, RCBTB1, PLS3, HSD17B4, CANX, RPA3, AP1B1, PLK1, UBL4A, RFC5, STIP1, RPL38, DIS3, RAB11FIP5, IGHG2, NOP56, PA2G4, IARS1, CDC23, TP53, SEPTIN9,
SLTM, HMGB2, AP2M1, RPS24, TIAL1, TBL2, TUBB3, TSG101, CWF19L1, ATP5F1B, GDF15, KRT85, POLR3C, NME2, ABT1, BLM, GTPBP1, TUBB, MRPL48, CPT1A, NELFB, PIK3CA, DARS2, SFN, RACGAP1,
GARS1, XAB2, RPL10, CTNNA1, DDX28, RPS19BP1, MRPS12, RPS15, RPN1, RBM4B, UBE2N, NPM1, HEXIM1, IGF2BP2, GTF3C2, ZRANB2, PSMB5, NCAPD3, ACLY, FAM120A, C1QBP, CHD1L, CCT6A, RPL8, GAPDH,
GM2A, HMGB3, MATR3, SRP54, CAMK2G, GATAD2B, SMARCD1, MAD1L1, APEX1, LDHB, BCL7C, ZNF326, RPLP2, CAND1, MRPS9, PTBP3, LUC7L3, BYSL, ATIC, SNRPD1, RBBP4, NDC80, UPF2, RPS20, RCOR1,
CMAS, MTHFD1, PFN2, RFC3, GSPT1, ESYT1, RPL10A, VPS33B, EIF4H, ZC3H14, GYG1, WDR18, RPS25, EPS8L2, SMARCE1, OLA1, SCAF4, HNRNPAB, PDLIM7, CCDC88C, MTHFD1L, SUPT4H1, AIMP1, MGME1, ANXA4,
SND1, RFC1, HADHB, NIBAN2, SCYL2, DLD, PDXK, PCBP3, MRPL40, SRP72, TUFM, INTS12, MIF, ATP6V1G2, TPM4, ATP5F1C, SF3A2, SSBP1, LLGL2, EIF4A1, COBLL1, IFI16, AURKB, XRCC5, KRT5,
RARS2, GUCY2F, PTCD1, CDK12, NKRF, HNRNPH3, ALB, MARK3, KLF16, PNO1, XRCC6, SMC1A, ANXA2, RPL3, YWHAG, CTCF, DGAT2L7P, EIF3G, GPATCH4, CYP2C8, POLR2A, ATG3, CHTF18, FARS2, ABCF3,
KRT82, DIDO1, NSUN2, NOA1, KCNAB2, GSN, POLR1A, PRP4K, DBR1, RPL17, WDR77, H2BC18, MRPL22, MAP4, NCOR2, U2AF2, TLN1, HSPA1B, RPL11, EHHADH, SUPT5H, TUBA1C, CDH1, YWHAZ, PRDX3,
RPS17, DNAJB1, HMGA1, DUT, AP3B1, KPNA1, SRSF4, SSR4, EIF4B, DDX27, SMARCAD1, TAF15, AHCY, KIF21A, RALY, RTCA, NPLOC4, RNASEH1, KRT10, RBM28, POLR1C, PSMD11, SF3A1, LSM6, KCTD12,
RBBP6, RPL5, TGM1, PSMD2, GUF1, PCBD1, NOM1, SF3B4, ARFGEF2, DNM2, CRKL, RBM17, SLX9, RAB1A, GRSF1, GTF2I, RBMX, PSMC4, MRPS31, VARS2, AUH, HELLS, GRB7, ILK, GABARAPL2,
STRBP, TIMM50, LRRC15, NSUN4, DNAJC10, DAP3, COPA, NBN, ACTN1, FXR1, PRDX6, POLR2I, RPL21, IK, DPF2, KPNB1, TMEM214, AIFM1, ANXA7, RBM42, MAP2K3, EXOSC10, LIN7A, API5, ACTR2,
ZC3H15, MAP4K4, CFL1, SRSF6, SLC3A2, PUF60, XRCC1, COL1A1, EXOSC6, KCNAB1, IMPDH2, POLG, MAP1S, AURKA, HS2ST1, MSH3, HSP90AB1, DDX6, EIF4G1, PRKRA, FGFBP1, EPB41L1, DNM1L, CPSF2, DNAJB4,
H2AC7, ANKRD30B, LONP1, AGO2, GTF3C1, CAPZB, NR2F2, RCC2, ATP5MG, ADD1, RAD21, TDRD5, S100A8, YBX2, PIP4K2A, CWF19L2, GTF2B, SMC2, LSM4, LANCL1, MARCKS, IPO5, MRPS16, HNRNPA3, NUP37,
DHX15, KRT9, SLC25A1, CELF2, PLOD1, RBM19, FBL, SUB1, PAICS, EXOSC2, FMR1, CLTC, LIN28B, EIF3H, CSTF3, VSIG8, RPS3, YBX3, CARM1, LSM12, SRPRA, CAPG, ENAH, NCBP1, CPSF3,
THOC1, MCM3, MAP2K2, SRSF7, ACIN1, ADNP, EEFSEC, HBS1L, LDLRAP1, RPL4, H2BC13, TRIM21, AGBL1, SPTAN1, FANCI, SDAD1, HSPA9, KHDRBS1, CCAR1, RPL34, FIP1L1, ASCC2, RBM27, SF3B2, SPTBN1,
SNRPC, CALR, SRRM1, RPL10L, ENO1, STAG1, KIFC1, RPL23, TRIM28, NCAPD2, SF1, SERPINB3, CALD1, LSM14A, ACTG2, SRSF3, AZGP1, MBD3, CTNND1, ALDH2, S100A9, RPS4X, PRPF4, EIF2S2, GPI,
H2AC13, RPS27, DDX56, LIG3, SNRPD2, PDIA3, SMARCA4, CIRBP, WDR45B
